# aortic dissection

Organism: Drosophila melanogaster
Source: Alliance of Genome Resources disease annotations
Evidence codes: IEA electronic annotation

An aortic disease that is characterized by tearing of the intimal layer of the aorta resulting in separation of the layers of the aortic wall.

Associated genes (6):
- Arp53D (Actin-related protein 53D): marker via orthology, IEA based on ACTA1 (Hsa)
- Best1 (Bestrophin 1): implicated via orthology, IEA based on Best3 (Mmu)
- Best3 (Bestrophin 3): implicated via orthology, IEA based on Best3 (Mmu)
- Eph (Eph receptor tyrosine kinase): marker via orthology, IEA based on EPHB1 (Hsa)
- nonA (no on or off transient A): marker via orthology, IEA based on NONO (Hsa)
- nonA-l (nonA-like): marker via orthology, IEA based on NONO (Hsa)

Identifier: DOID:0080685
Synonyms: acute aortic dissection; acute aortic dissections; aortic dissections
Parent terms: is a aortic disease
